Organism: Homo sapiens
Source: miEAA, NPInter mature

microRNAs (26):
- hsa-miR-1-3p
- hsa-miR-134-5p
- hsa-miR-136-3p
- hsa-miR-15a-3p
- hsa-miR-1827
- hsa-miR-183-3p
- hsa-miR-2053
- hsa-miR-206
- hsa-miR-3118
- hsa-miR-365a-3p
- hsa-miR-365b-3p
- hsa-miR-378a-3p
- hsa-miR-378b
- hsa-miR-378c
- hsa-miR-379-3p
- hsa-miR-422a
- hsa-miR-450b-3p
- hsa-miR-488-3p
- hsa-miR-507
- hsa-miR-510-5p
- hsa-miR-515-3p
- hsa-miR-519e-3p
- hsa-miR-557
- hsa-miR-570-3p
- hsa-miR-613
- hsa-miR-93-3p

microRNA set: IDH3A
